# angiotensin receptor activity

Organism: Homo sapiens
Source: Gene Ontology annotations
Aspect: molecular function
Evidence codes: IBA biological aspect of ancestor; ISS sequence or structural similarity

Combining with angiotensin to initiate a change in cell activity.

Genes annotated directly (1):
- MAS1 (MAS1 proto-oncogene, G protein-coupled receptor): enables, ISS; IBA

Further genes annotated to more specific terms (3):
AGTR2, AGTRAP, AGTR1

Identifier: GO:0001595
Parent terms: is a G protein-coupled peptide receptor activity
Child terms with annotated genes: angiotensin type I receptor activity (1); angiotensin type II receptor activity (4)
